Relations of Homo sapiens POP7 in curated interaction databases, through Pathway Commons

POP7 interacts with AKT1 (BioGRID) [PMID 34941261]; APP (BioGRID) [PMID 21832049]; ATG12 (IntAct) [PMID 17353931]; BLM (IntAct) [PMID 26496610]; C18orf21 (IntAct/BioGRID) [PMID 28514442, 33961781]; C9orf72 (IntAct/BioGRID) [PMID 32296183]; CCDC59 (IntAct/BioGRID) [PMID 28514442]; COPS6 (BioGRID) [PMID 22863883]; CUL2 (IntAct/BioGRID) [PMID 21145461]; CUL4B (BioGRID) [PMID 22863883]; DDRGK1 (BioGRID) [PMID 32807901]; E2F1 (BIND) [PMID 12808131]; ENSA (IntAct/BioGRID) [PMID 28514442]; EPB41L1 (BioGRID) [PMID 22863883]; ESR1 (IntAct/BioGRID) [PMID 31527615]; ESR2 (BioGRID) [PMID 29509190]; FAS (BioGRID) [PMID 34917906]; FGL2 (BioGRID) [PMID 33961781]; FZR1 (BioGRID) [PMID 33306668]; HABP4 (BioGRID) [PMID 33961781]; HDLBP (BioGRID) [PMID 36244648]; HSPB1 (BIND/HPRD) [PMID 11158571]; IBTK (IntAct/BioGRID) [PMID 26496610, 29395067, 33961781]; JUN (IntAct) [PMID 25609649]; KBTBD7 (IntAct/BioGRID) [PMID 28514442].
POP7 interacts with KLHDC3 (IntAct/BioGRID) [PMID 26186194, 28514442, 33961781]; LAGE3 (IntAct/BioGRID) [PMID 32296183, 33961781]; LARP7 (BioGRID) [PMID 29845934]; MEPCE (BioGRID) [PMID 29845934]; MIB1 (BioGRID) [PMID 31462741]; MKI67 (IntAct/BioGRID) [PMID 26949251]; MOB3C (BioGRID) [PMID 37536630]; NEPRO (BioGRID) [PMID 26472760, 33961781]; NOL6 (BioGRID) [PMID 33961781]; NPM1 (IntAct/BioGRID) [PMID 26186194, 28514442]; OSGEP (IntAct/BioGRID) [PMID 26186194, 28514442, 33961781]; PDCD11 (BioGRID) [PMID 33961781]; PHB1 (BioGRID) [PMID 27025967]; PLEKHA4 (BioGRID) [PMID 31091453]; POLA2 (BioGRID) [PMID 22863883]; POP1 (IntAct/BioGRID) [PMID 24778252, 30454648, 33961781]; POP4 (IntAct/BioGRID) [PMID 26186194, 28514442, 30454648, 33961781]; POP5 (IntAct/BioGRID) [PMID 30454648, 33961781]; RACK1 (BioGRID) [PMID 35271311]; RAF1 (BioGRID) [PMID 36244648]; RARA (BioGRID) [PMID 26186194, 28514442]; RBM4 (IntAct/BioGRID) [PMID 28514442]; RBM8A (BioGRID) [PMID 35271311]; RPL5 (BioGRID) [PMID 35271311]; RPP14 (IntAct/BioGRID) [PMID 30454648, 33961781].
POP7 interacts with RPP21 (IntAct/BioGRID) [PMID 28514442, 30454648, 33961781]; RPP25 (BIND/IntAct/BioGRID/HPRD) [PMID 15096576, 26186194, 28514442, 30454648, 32296183, 33961781]; RPP25L (IntAct/BioGRID) [PMID 25416956, 31515488, 32296183, 33961781]; RPP30 (IntAct/BioGRID) [PMID 9630247, 28514442, 30454648, 33961781, 35271311]; RPP38 (IntAct/BioGRID/HPRD) [PMID 9630247, 30454648, 33961781]; RPP40 (IntAct/BioGRID/HPRD) [PMID 9630247, 22939629, 30454648, 33961781]; RPS16 (BioGRID) [PMID 35271311]; RRP8 (IntAct/BioGRID) [PMID 28514442]; SART3 (IntAct/BioGRID) [PMID 22863883, 28514442]; SH2D3C (IntAct/BioGRID) [PMID 31980649]; SMN1 (BIND/IntAct/HPRD) [PMID 14715275]; SMN2 (BIND/IntAct/HPRD) [PMID 14715275]; SSB (BioGRID) [PMID 35271311]; TNFRSF1B (BioGRID) [PMID 33961781]; TP53RK (BioGRID) [PMID 33961781]; TPRKB (BioGRID) [PMID 33961781]; UBE2O (BioGRID) [PMID 22863883]; VASP (BioGRID) [PMID 22863883]; ZC3H18 (BioGRID) [PMID 29298432]; ZRANB1 (BioGRID) [PMID 35944360].
POP7 is in a complex with POP1 (IntAct/CORUM) [PMID 14681455, 15096576, 16723659, 30454648, 33571640, 34638646]; POP4 (IntAct/CORUM) [PMID 14681455, 15096576, 16723659, 30454648, 33571640, 34638646]; POP5 (IntAct/CORUM) [PMID 14681455, 15096576, 16723659, 30454648, 33571640, 34638646]; RPP14 (IntAct/CORUM) [PMID 14681455, 15096576, 16723659, 30454648, 34638646]; RPP21 (IntAct/CORUM) [PMID 14681455, 15096576, 16723659, 30454648, 34638646]; RPP25 (IntAct/CORUM) [PMID 14681455, 15096576, 16723659, 30454648, 33571640, 34638646]; RPP30 (IntAct/CORUM) [PMID 14681455, 15096576, 16723659, 30454648, 33571640, 34638646]; RPP38 (IntAct/CORUM) [PMID 14681455, 15096576, 16723659, 30454648, 33571640, 34638646]; RPP40 (IntAct/CORUM) [PMID 14681455, 15096576, 16723659, 30454648, 33571640, 34638646].